Organism: Macaca mulatta
Source: Gene Ontology annotations
Aspect: molecular function
Evidence codes: IBA biological aspect of ancestor; IEA electronic annotation

Genes annotated directly (2):
- CTBP1 (C-terminal binding protein 1): enables, IBA
- CTBP2 (C-terminal binding protein 2): enables, IBA; IEA

Genes annotated directly: enables, IEA (33):
NR5A2, CHD6, NR1H4, PBX1, GATA1, SMARCA4, PPRC1, ESR1, FOS, ZNF618, RXRA, HAND1, JUND, SP1, HDAC2, CREB3, NR5A1, MYC, PAX6, CHD4, CTCF, PPARGC1B, RORA, RFX5, EP300,
SMARCD3, LHX3, CTNNB1, PPARGC1A, GATA2, SREBF1, LMO2, FOXP2

Further genes annotated to more specific terms (66):
- ZBTB7A (zinc finger and BTB domain containing 7A)
- CREBBP (CREB binding protein)
- STAT1
- HDAC5 (histone deacetylase 5)
- ZBTB49 (zinc finger and BTB domain containing 49)
- ETS1
- AR (androgen receptor)
- PPARD (peroxisome proliferator activated receptor delta)
- SIX3 (SIX homeobox 3)
- ZNF644 (zinc finger protein 644)
- TCF7L2
- STK36 (serine/threonine kinase 36)
- EHMT1 (euchromatic histone lysine methyltransferase 1)
- BEX1 (brain expressed X-linked 1)
- TERT (telomerase reverse transcriptase)
- MED6 (mediator complex subunit 6)
- NR4A3 (nuclear receptor subfamily 4 group A member 3)
- TEAD2
- EZH2 (enhancer of zeste 2 polycomb repressive complex 2 subunit)
- SMAD4 (SMAD family member 4)
- RUNX3
- ZBTB16 (zinc finger and BTB domain containing 16)
- PGR (progesterone receptor)
- PER3 (period circadian regulator 3)
- ELOC (elongin C)
- RELA (RELA proto-oncogene, NF-kB subunit)
- GATA6 (GATA binding protein 6)
- HDAC6 (histone deacetylase 6)
- LEF1 (lymphoid enhancer binding factor 1)
- MED1 (mediator complex subunit 1)
- TP53 (tumor protein p53)
- EPAS1 (endothelial PAS domain protein 1)
- NR1D1 (nuclear receptor subfamily 1 group D member 1)
- CIT (citron rho-interacting serine/threonine kinase)
- SMAD3 (SMAD family member 3)
- HDAC3 (histone deacetylase 3)
- HDGF (heparin binding growth factor)
- ELOB (elongin B)
- CDK9 (cyclin dependent kinase 9)
- SUZ12 (SUZ12 polycomb repressive complex 2 subunit)
- VGLL4 (vestigial like family member 4)
- RARA (retinoic acid receptor alpha)
- MTF2
- PHF12 (PHD finger protein 12)
- BCL6
- ZBTB8A (zinc finger and BTB domain containing 8A)
- FAM89B (family with sequence similarity 89 member B)
- THRB (thyroid hormone receptor beta)
- AHR (aryl hydrocarbon receptor)
- CCNT2 (cyclin T2)
- MED25 (mediator complex subunit 25)
- EED (embryonic ectoderm development)
- NEK6 (NIMA related kinase 6)
- GATA4 (GATA binding protein 4)
- PHF1 (PHD finger protein 1)
- EHMT2 (euchromatic histone lysine methyltransferase 2)
- ATF7
- THAP7 (THAP domain containing 7)
- ZBTB17 (zinc finger and BTB domain containing 17)
- HIF1A (hypoxia inducible factor 1 subunit alpha)
- GATA3 (GATA binding protein 3)
- FLYWCH1 (FLYWCH-type zinc finger 1)
- CNOT2
- NHLH2 (nescient helix-loop-helix 2)
- PER2 (period circadian regulator 2)
- LCOR (ligand dependent nuclear receptor corepressor)

GO term: transcription coregulator binding
Binding to a transcription coregulator, a protein involved in regulation of transcription via protein-protein interactions with transcription factors and other transcription regulatory proteins. Cofactors do not bind DNA directly, but rather mediate protein-protein interactions between regulatory transcription factors and the basal transcription machinery.
Identifier: GO:0001221
Parent terms: is a transcription factor binding
Child terms with annotated genes: transcription corepressor binding (41); transcription coactivator binding (41)
